Gene set: colorectal cancer
Species: Homo sapiens
Database: Enrichr library OMIM Expanded
Set type: genes associated with a disease
Resource: http://www.omim.org/downloads

Genes (111):
- ADCY1 (adenylate cyclase 1)
- ADCY2 (adenylate cyclase 2)
- ADCY5 (adenylate cyclase 5)
- ADORA2A (adenosine A2a receptor)
- ADRB2 (adrenoceptor beta 2)
- AHR (aryl hydrocarbon receptor)
- AIP (AHR interacting HSP90 co-chaperone)
- AKAP13 (A-kinase anchoring protein 13)
- APC (APC regulator of Wnt signaling pathway)
- ARHGEF4 (Rho guanine nucleotide exchange factor 4)
- ARNT (aryl hydrocarbon receptor nuclear translocator)
- AXIN2 (axin 2)
- BAX (BCL2 associated X, apoptosis regulator)
- BRAF (B-Raf proto-oncogene, serine/threonine kinase)
- BUB1 (BUB1 mitotic checkpoint serine/threonine kinase)
- BUB1B (BUB1 mitotic checkpoint serine/threonine kinase B)
- CAV1 (caveolin 1)
- CAV3 (caveolin 3)
- CCND1 (cyclin D1)
- CDK1 (cyclin dependent kinase 1)
- CDX2 (caudal type homeobox 2)
- CEBPA (CCAAT enhancer binding protein alpha)
- CGA (glycoprotein hormones, alpha polypeptide)
- CHEK2 (checkpoint kinase 2)
- CRCS11 (Colorectal cancer, susceptibility to, 11)
- CRCS2 (Colorectal cancer, susceptibility to, 2)
- CRCS5 (Colorectal cancer, susceptibility to, 5)
- CRCS6 (colorectal cancer, susceptibility to, 6)
- CRCS7 (colorectal cancer, susceptibility to, 7)
- CRCS8 (Colorectal cancer, susceptibility to, 8)
- CRCS9 (colorectal cancer, susceptibility to, 9)
- CREB1 (cAMP responsive element binding protein 1)
- CREBBP (CREB binding lysine acetyltransferase)
- CRHR1 (corticotropin releasing hormone receptor 1)
- CSNK2A1 (casein kinase 2 alpha 1)
- CSNK2A2 (casein kinase 2 alpha 2)
- CTBP1 (C-terminal binding protein 1)
- CTNNB1 (catenin beta 1)
- CXCR2 (C-X-C motif chemokine receptor 2)
- DCC (DCC netrin 1 receptor)
- DLC1 (DLC1 Rho GTPase activating protein)
- DRD1 (dopamine receptor D1)
- DRD2 (dopamine receptor D2)
- EGFR (epidermal growth factor receptor)
- EP300 (EP300 lysine acetyltransferase)
- FGFR3 (fibroblast growth factor receptor 3)
- FLCN (folliculin)
- FOS (Fos proto-oncogene, AP-1 transcription factor subunit)
- FUS (FUS DNA/RNA binding protein)
- GIPC1 (GIPC PDZ domain containing family member 1)
- GNAI2 (G protein subunit alpha i2)
- GNAQ (G protein subunit alpha q)
- GNAS (GNAS complex locus)
- GREM1 (gremlin 1, DAN family BMP antagonist)
- GTF2B (general transcription factor IIB)
- HDAC2 (histone deacetylase 2)
- HMGA2 (high mobility group AT-hook 2)
- HNF1A (HNF1 homeobox A)
- HNF1B (HNF1 homeobox B)
- HNF4A (hepatocyte nuclear factor 4 alpha)
- HSP90AA1 (heat shock protein 90 alpha family class A member 1)
- IGF1R (insulin like growth factor 1 receptor)
- IQGAP1 (IQ motif containing GTPase activating protein 1)
- JAK1 (Janus kinase 1)
- JAK2 (Janus kinase 2)
- KPNA2 (karyopherin subunit alpha 2)
- LHB (luteinizing hormone subunit beta)
- LHCGR (luteinizing hormone/choriogonadotropin receptor)
- MCC (MCC regulator of Wnt signaling pathway)
- MEN1 (menin 1)
- MLH1 (mutL homolog 1)
- MLH3 (mutL homolog 3)
- MSH2 (mutS homolog 2)
- MSH6 (mutS homolog 6)
- NCOR2 (nuclear receptor corepressor 2)
- NFKB1 (nuclear factor kappa B subunit 1)
- NHERF1 (NHERF family PDZ scaffold protein 1)
- NR2F1 (nuclear receptor subfamily 2 group F member 1)
- NRAS (NRAS proto-oncogene, GTPase)
- OPRD1 (opioid receptor delta 1)
- PDGFRL (platelet derived growth factor receptor like)
- PIK3CA (phosphatidylinositol-4,5-bisphosphate 3-kinase catalytic subunit alpha)
- PIK3R1 (phosphoinositide-3-kinase regulatory subunit 1)
- PLA2G2A (phospholipase A2 group IIA)
- PLAG1 (PLAG1 zinc finger)
- PMS1 (PMS1 homolog 1, mismatch repair system component)
- PMS2 (PMS1 homolog 2, mismatch repair system component)
- POLD1 (DNA polymerase delta 1, catalytic subunit)
- POU2F1 (POU class 2 homeobox 1)
- PPARA (peroxisome proliferator activated receptor alpha)
- PPP2CA (protein phosphatase 2 catalytic subunit alpha)
- PRKACA (protein kinase cAMP-activated catalytic subunit alpha)
- PTGIR (prostaglandin I2 receptor)
- PTK2 (protein tyrosine kinase 2)
- PTPN13 (protein tyrosine phosphatase non-receptor type 13)
- PTPRK (protein tyrosine phosphatase receptor type K)
- PTPRU (protein tyrosine phosphatase receptor type U)
- RELA (RELA proto-oncogene, NF-kB subunit)
- RGS18 (regulator of G protein signaling 18)
- SMAD1 (SMAD family member 1)
- SMAD7 (SMAD family member 7)
- STAT3 (signal transducer and activator of transcription 3)
- TFAP2A (transcription factor AP-2 alpha)
- TGFBR2 (transforming growth factor beta receptor 2)
- THRA (thyroid hormone receptor alpha)
- TLR2 (toll like receptor 2)
- TLR4 (toll like receptor 4)
- TP53 (tumor protein p53)
- TSHB (thyroid stimulating hormone subunit beta)
- TSHR (thyroid stimulating hormone receptor)
- VIPR1 (vasoactive intestinal peptide receptor 1)
